Apoptosis drivers, FerrDb: gene and evidence
Organism: Homo sapiens

TGFB2: GOBP: positive regulation of apoptotic process [TGFB2 promotes Apoptosis; go]
DFFA: GOBP: positive regulation of apoptotic process [DFFA promotes Apoptosis; go]
CD248: GOBP: positive regulation of apoptotic process [CD248 promotes Apoptosis; go]
BMPR1B: GOBP: positive regulation of apoptotic process [BMPR1B promotes Apoptosis; go]
FASLG: GOBP: positive regulation of apoptotic process [FASLG promotes Apoptosis; go]
LATS2: GOBP: positive regulation of apoptotic process [LATS2 promotes Apoptosis; go]
IL12B: GOBP: positive regulation of apoptotic process [IL12B promotes Apoptosis; go]
IL12A: GOBP: positive regulation of apoptotic process [IL12A promotes Apoptosis; go]
NUPR1: GOBP: positive regulation of apoptotic process [NUPR1 promotes Apoptosis; go]
SPHK2: GOBP: positive regulation of apoptotic process [SPHK2 promotes Apoptosis; go]
ENDOG: GOBP: positive regulation of apoptotic process [ENDOG promotes Apoptosis; go]
CERS6: GOBP: positive regulation of apoptotic process [CERS6 promotes Apoptosis; go]
PRDM11: GOBP: positive regulation of apoptotic process [PRDM11 promotes Apoptosis; go]
PLCG1: GOBP: positive regulation of apoptotic process [PLCG1 promotes Apoptosis; go]
DIABLO: GOBP: positive regulation of apoptotic process [DIABLO promotes Apoptosis; go]
BTG1: GOBP: positive regulation of apoptotic process [BTG1 promotes Apoptosis; go]
PPID: GOBP: positive regulation of apoptotic process [PPID promotes Apoptosis; go]
WWOX: GOBP: positive regulation of apoptotic process [WWOX promotes Apoptosis; go]
RPL26: GOBP: positive regulation of apoptotic process [RPL26 promotes Apoptosis; go]
CAV1: GOBP: positive regulation of apoptotic process [CAV1 promotes Apoptosis; go]
TLR3: GOBP: positive regulation of apoptotic process [TLR3 promotes Apoptosis; go]
HRG: GOBP: positive regulation of apoptotic process [HRG promotes Apoptosis; go]
SOD2: GOBP: positive regulation of apoptotic process [SOD2 promotes Apoptosis; go]
LGALS16: GOBP: positive regulation of apoptotic process [LGALS16 promotes Apoptosis; go]
PRNP: GOBP: positive regulation of apoptotic process [PRNP promotes Apoptosis; go]
